Curated Gene Ontology annotations of one organism
Evidence codes: ISS sequence or structural similarity

mitochondrial inner membrane (cellular component, GO:0005743)
- MT-CYB (Cytochrome b): located in, ISS

Organism: Dipodomys nelsoni
